Gene set: MRPL22
Species: Homo sapiens
Database: Enrichr library huMAP
Set type: proteins that physically interact with the named protein or belong to its complex
Resource: http://proteincomplexes.org/

Genes (18):
- MRPL10 (mitochondrial ribosomal protein L10)
- MRPL12 (mitochondrial ribosomal protein L12)
- MRPL13 (mitochondrial ribosomal protein L13)
- MRPL19 (mitochondrial ribosomal protein L19)
- MRPL21 (mitochondrial ribosomal protein L21)
- MRPL28 (mitochondrial ribosomal protein L28)
- MRPL3 (mitochondrial ribosomal protein L3)
- MRPL32 (mitochondrial ribosomal protein L32)
- MRPL34 (mitochondrial ribosomal protein L34)
- MRPL38 (mitochondrial ribosomal protein L38)
- MRPL4 (mitochondrial ribosomal protein L4)
- MRPL43 (mitochondrial ribosomal protein L43)
- MRPL47 (mitochondrial ribosomal protein L47)
- MRPL48 (mitochondrial ribosomal protein L48)
- MRPL50 (mitochondrial ribosomal protein L50)
- MRPL54 (mitochondrial ribosomal protein L54)
- MRPL58 (mitochondrial ribosomal protein L58)
- MRPL9 (mitochondrial ribosomal protein L9)
